MP_INCREASED_TRABECULAR_BONE_VOLUME
Mus musculus, MSigDB 2026.2.Mm, Mammalian Phenotype Ontology

increase in the amount of space occupied by trabecular bone tissue in the skeleton

Exact source: MP:0010878

Members (52):
Rin3 Esrra Ager Apoe Ccr2 Tyrobp Cd47 Ibsp Cnmd Thra Ptpre Zfp467 Idua Nfe2 Ncor2 Lrp4 Stat1 Ptpn2 Siglec15 Lgals3 Pyy Mir338 Nos1 Mepe Pcdh7
Clcn7 Phex Plcg2 Sh3bp2 Socs2 Lrrk1 Vdr Adipoq Sost Mir188 Ctsk Bmp3 Sfrp4 Tnfrsf11a Nbr1 Tnfsf11 F2r Plekhm1 Csf1 Tmem64 Gata1 Sostdc1 Spon1 Xylt1 Gsk3b
Jdp2 Selenow
